ribosomal small subunit binding
Macaca mulatta, Gene Ontology annotations

Binding to a small ribosomal subunit.

Identifier: GO:0043024
Parent terms: is a ribosome binding
Aspect: molecular function
Evidence codes: IBA biological aspect of ancestor; IEA electronic annotation

Genes annotated directly (1):
- PTCD3 (pentatricopeptide repeat domain 3): enables, IEA; IBA

Genes annotated directly: enables, IBA (5):
- ABCE1 (ATP binding cassette subfamily E member 1)
- DENR (density regulated re-initiation and release factor)
- EIF1 (eukaryotic translation initiation factor 1)
- EIF1B (eukaryotic translation initiation factor 1B)
- F7D2W5

Genes annotated directly: enables, IEA (10):
- DDX3X (DEAD-box helicase 3 X-linked)
- DHX29 (DExH-box helicase 29)
- ERAL1 (Era like 12S mitochondrial rRNA chaperone 1)
- G3BP1 (G3BP stress granule assembly factor 1)
- LARP1 (La ribonucleoprotein 1, translational regulator)
- MTIF3 (mitochondrial translational initiation factor 3)
- NPM1 (nucleophosmin 1)
- RBFA (ribosome binding factor A)
- UNG (uracil DNA glycosylase)
- USP16 (ubiquitin specific peptidase 16)
